Organism: Gallus gallus
Source: Gene Ontology annotations
Aspect: biological process
Evidence codes: IEA electronic annotation

Genes annotated directly (1):
- HID1 (HID1 domain containing): involved in, IEA

GO term: dense core granule biogenesis
A cellular process that results in the biosynthesis of constituent macromolecules, assembly, and arrangement of constituent parts of a dense core granule. Includes biosynthesis of constituent macromolecules, and those macromolecular modifications that are involved in synthesis or assembly of the dense core granule.
Identifier: GO:0061110
Parent terms: is a cellular component biogenesis
